# Trl (Trithorax-like) (part 1 of 3)

Organism: Drosophila melanogaster
Source: GTRD 18.06
Method: at least one ChIP-seq meta-cluster of the factor in the promoter, -1000 to +100 bp from the transcription start site

Bound genes (6502):
BORCS6, CG9981, dnr1, Ibf2, upd2, retn, waw, kkv, snoRNA:lola-b, Camp, CkIalpha, daw, CG34217, mt:ATPase6, CG16989, Frq1, FBgn0086031, BOD1, SCCRO4, Egfr, Pfrx, CG17261, Gs2, msl-2, orion,
Klp64D, CG10914, trv, Ldsdh1, Ace, CycA, MFS16, Phk-3, alt, CAP, pdm3, thw, Spase22-23, Pop2, eya, ldd, Cyp6a9, CG14839, lncRNA:CR43256, Hmr, IntS2, blw, CalpB, Aldh, Elp1,
cue, CG11927, inc, mir-303, snk, lncRNA:CR43644, asRNA:CR45028, CG30154, mRF1, CG15199, dpy, sw, CG32487, cpo, Piezo, snRNA:U1:21D, Rel, ifc, asRNA:CR45895, CG10559, ss, rk, CG13737, lncRNA:CR45402, Mgstl,
Synd, gw, lncRNA:CR45463, lncRNA:CR45936, lncRNA:CR45559, CG32032, alpha-Est9, pxb, Hmbs, gprs, Tsp47F, Cyp4e2, Mlc1, lncRNA:CR46208, CG13603, stwl, CG12477, Usp30, CG15432, CG14186, eEF1alpha2, Ugt302K1, asRNA:CR42547, lncRNA:CR44528, MESR3,
Nepl14, bchs, Ttd14, glob1, CG10510, CG11168, CG42516, CG31810, lncRNA:CR44726, RpS29, Adar, Ugt37C2, fd96Cb, CG30394, Kpc2, asRNA:CR42742, TFAM, CG9922, Su(Ste):CR45796, asRNA:CR45714, crq, bmm, Rdh1, CG12112, tRNA:Leu-CAA-2-1,
CG8927, Sox21a, Gapdh2, sdt, Sse, CG45086, Smr, lncRNA:CR44717, Ae2, CG6184, CG10874, Men, Nelf-E, lncRNA:CR44701, bip1, Dif, Nlg1, CG11911, msps, InR, Anp, CG3407, l(1)G0196, HipHop, mir-13b-1,
CG4238, CG34112, Ctns, tRNA:Thr-AGT-1-4, mRpL11, rols, DPCoAC, Rim2, CG13458, CG5235, tipE, Ccp84Af, CG7720, CG3036, tRNA:Trp-CCA-2-5, Cyp9h1, disco-r, AP-1mu, Lipt1, Spt5, Jheh1, RanBPM, CG13920, Nepl13, CG14930,
C15, RAF2, CG34462, CG31183, hyx, Pur-alpha, lncRNA:CR43166, IRSp53, Doc3, bero, lncRNA:iab8, MCU, lncRNA:CR42721, CG9776, lncRNA:CR43280, Lsm10, EMC5, Pepck2, p23, Tim9a, CG31678, lncRNA:CR45597, CG4839, snRNA:U6:96Aa, JMJD7,
Cpr66D, CG11964, CG5890, CG10175, psq, CG43229, tRNA:Glu-CTC-3-2, CG31637, Chchd2, RIOK2, lncRNA:CR44545, Pal1, CG34386, CG6785, Pfdn6, CG8026, Ak3, bwa, axed, Su(dx), mRpL43, CG42402, CG11309, Not1, kud,
lncRNA:CR46046, Alg9, mRpS31, CG42564, snoRNA:Psi18S-525b, icln, Duba, CG4733, lncRNA:CR44357, kat80, Ca-Ma2d, CG5087, lncRNA:CR44845, lncRNA:CR44458, Snx3, asRNA:CR17025, Dpm2, Nna1, XRCC1, Tmhs, CG5815, sncRNA:CR43603, Notum, FipoQ, Btnd,
Srrm1, eIF2A, CG4751, Tina-1, mt:tRNA:Lys-CTT, Letm1, CG3038, CG42534, lncRNA:CR45267, Elys, Tbh, loco, Slik, inaF-D, CG6329, CG7322, Orct, Arpc5, CG6398, CG11714, CG11109, sgl, CG10165, Mtmr6, CG32170,
E2f1, Cht2, Sarm, sm, lncRNA:CR45183, Lst, HDAC6, Cpr62Ba, ctp, FBgn0265434, dysf, rho, lncRNA:CR44299, CG8531, Reps, Zcchc7, stan, Cpr72Ec, CG13743, CG13516, FBgn0033359, srl, Gr5a, fw, Scr,
CG13970, edl, Fcp1, coro, MEP-1, kel, noi, CG31809, CG6847, lncRNA:CR44232, Uros2, snoRNA:Psi28S-3342, lncRNA:CR45704, CG10713, nab, snRNA:U2:34ABb, Inos, zfh1, lncRNA:CR44146, lncRNA:CR44016, Sam-S, wgn, CG7044, CG12730, C901,
CREG, CG31673, CG15046, Gk2, Kr-h1, CG15717, CG3163, Poxm, Hmgs, Rh5, mir-9370, ms(3)K81, CG33995, unc-119, CG33127, sesB, CG6959, tRNA:Ser-CGA-1-2, CG13907, bru3, CG11076, ap, SA2, l(1)G0469, Tl,
Pdcd4, esc, snRNA:U6:96Ab, CG14441, RpL22, pdm2, Smg6, CG5721, CG3349, CG33474, AhcyL1, knk, ct, CG42826, Best2, CG32816, Agxt, CG16956, Tnks, lncRNA:CR44721, Drsl1, lncRNA:CR45640, Hers, Spn43Ad, CG11029,
snoRNA:Psi18S-640a, Eaat1, tRNA:iMet-CAT-1-4, LamC, Esyt2, RpS16, fru, CG7272, dpr10, snoRNA:Me28S-A774b, CG33298, byn, RpS15, pcm, asRNA:CR44018, CG15269, bdwf, Spn27A, jp, asRNA:CR45056, CG9062, tRNA:Phe-GAA-1-8, santa-maria, CG6168, mew,
CG42613, CG4991, atos, caup, CG43333, CG2224, axo, rumi, levy, qin, Ag5r, TTLL4A, Sytbeta, asRNA:CR44368, Apoltp, CG42747, CG7860, DIP-zeta, lncRNA:CR45170, stg, PAN3, CG4042, Pi3K68D, lncRNA:CR45265, GNBP3,
E(bx), Naprt, CG31301, CG43062, kek6, Mcr, CG43110, lncRNA:CR44619, snoRNA:M, kek5, CG13893, Gfat2, Mocs1, pros, lncRNA:CR44276, tRNA:Lys-TTT-1-1, Taf9, Usp39, mir-995, CG12814, NK7.1, Pngl, CG8925, CG10863, Cht10,
CG8740, lncRNA:CR33987, CG8312, CG9921, mei-P26, CG10019, lncRNA:CR44161, NijA, CG17059, gdl, CG4829, CG13594, brwl, Tsen34, CG10321, hid, STUB1, CG14629, Eaf6, lncRNA:CR42874, Eip93F, CG42507, Rca1, CG9265, CG6908,
Glg1, CG13202, CG3909, CG9130, lncRNA:CR32660, Dhpr, CG31869, CG13731, Reph, Atg8a, Hel25E, Ppcdc, CG43219, CG12617, lncRNA:CR45636, Vps50, hwt, CG11000, l(3)73Ah, Nf-YA, l(1)G0320, botv, Pisd, sqz, udd,
lncRNA:CR45500, CG1532, mir-4962, CG13901, CG14568, CG11353, ASPP, FBgn0025683, E(spl)m7-HLH, Nepl4, r-l, alphaTub84B, fra, CG42733, snoRNA:Me28S-A1666a, FBgn0259705, Sdr, lncRNA:CR43434, CG5916, Nplp1, Fur2, Oatp74D, mRpL4, Oga, lncRNA:CR45221,
Nin, lncRNA:CR46102, Mgat4a, Pgant7, TP53INP, CG10222, Atg13, Sox15, Liprin-gamma, Ir60e, RpS19a, Lsd-2, CG13024, hemo, cola, CG5707, CG3719, Nct, asRNA:CR45518, Meltrin, CG13288, mtd, mthl3, CG30036, UbcE2M,
CG18135, Grip, so, CG12605, lncRNA:CR45400, aspr, FBgn0261381, CG2663, CG34106, mas, CG8483, papi, CG31674, lncRNA:CR44598, Zip102B, CG13047, CG8910, Gr8a, lncRNA:CR44331, Gbp1, mri, CG15356, PolI, lncRNA:CR44842, Mybbp1A,
sev, nclb, CG3918, ihog, Vml, asRNA:CR45712, Dlg5, G9a, CG2258, Rubicon, CR43688, CG2246, bocks, nec, CG42488, Polr1H, CG5597, Taf2, asRNA:CR44995, D19B, CHOp24, lncRNA:CR46036, CG46314, GluRIA, Mnn1,
CG31743, CG31098, MESK4, Suv3, per, lncRNA:CR45649, NetA, CG5516, Hsp83, bel, CG32280, Myo10A, fs(1)Yb, Cypl, CG34345, Galphaq, CG13692, NijC, Tsp42Eq, TfIIEalpha, vnd, CG9406, Rab32, Yeti, Con,
CG16798, sgg, HDAC4, tll, lncRNA:CR44831, capu, Scamp, hebe, hh, CG15561, Mrp5, DnaJ-60, CG45100, lncRNA:CR43492, fbp, CG6865, CG31111, H15, CG6497, Abp1, lab, CG42637, FBgn0035707, Ets96B, Meics,
slv, PhKgamma, CG7634, gce, E(spl)m2-BFM, Tsp42El, CG2162, NT5E-2, Apt1, CG13806, CG32694, CG13928, VhaPPA1-1, Mst36Fa, Fib, Thor, endos, Lmx1a, CG2021, pyd3, CtsL1, CG8929, CG33325, snRNP-U1-70K, aux,
lncRNA:CR45568, CG12947, tal-3A, CG31404, Rbp6, dbo, COX6B, VAChT, CG7900, lncRNA:CR45388, Sema5c, amn, Moe, r2d2, Spn43Aa, TBPH, fray, yrt, SP1029, CG31279, KLHL18, CG15728, Cyp6d2, lncRNA:CR44946, snoRNA:2R:9445205,
wit, CG9689, tin, Septin4, Mid1, CG6983, Dyrk3, CG42750, Fit1, CG8641, CG13615, LysB, CG7330, CG3308, CG6333, mir-956, CG12608, CG9344, CG4286, GCC185, FBgn0004364, mi, CG4511, CG8861, Kank,
Swim, CG12115, Tk, l(2)41Ab, mir-2c, Atxn7, CG17105, wac, PGRP-LE, Faa, CG6310, GstD1, CG18259, cac, CG33116, CG3610, lncRNA:CR32218, CG9084, CG7276, CG3339, CG6051, ci, CG10311, CG32812, snoRNA:Psi18S-301,
Trap1, Vm32E, CaMKII, CG31957, RpS10b, Fpgs2, CSN3, TfIIA-S, ogre, Mgat2, lbm, Ppi1, wntD, CG8173, CG12164, Dlip3, Fas1, Picot, CG15771, snoRNA:Me28S-A982a, trio, Twdlbeta, CG4004, CG6770, fry,
chico, Srp54k, CG14304, Cyp12c1, asRNA:CR44996, CG4213, Vsx1, CG43341, Gug, cv, FBgn0259704, CG10338, CG43689, CG31729, lncRNA:CR45755, CG8389, lncRNA:CR45880, Aef1, upd3, lncRNA:CR45956, nebu, CG4174, polybromo, CG5439, Ih,
CG8172, RhoGAP54D, CG8578, asRNA:CR45396, bug, lncRNA:CR44985, CG17652, beg, Ktl, mir-958, Obp99b, Epac, CG30389, CG2059, omd, ThrRS, IntS8, ham, gudu, Sac1, mir-305, CG7213, CG7058, Bet1, step,
dsb, Gr28b, Hsdl2, snoRNA:lola-d, Fas2, lncRNA:CR44133, nkd, nAChRalpha1, tamo, CG7857, nero, CG11999, CG6791, asRNA:CR44031, ATP7, Cont, Abcd3, Ubi-p63E, Naa15-16, RpS28b, Gr77a, Vrp1, path, sqa, CG7377,
snoRNA:229, Pgant2, Tango2, Nup50, lig, RapGAP1, lncRNA:noe, Gr97a, Syn2, NTPase, alpha-Est2, CG12010, CG13559, Nedd8, Slh, lncRNA:CR43969, lncRNA:CR43837, CG10737, CG1703, spri, exu, CG7810, RpS23, lama, CG8500,
PK2-R2, alpha-Man-Ib, CG14879, CG13653, ics, cni, FoxL1, lncRNA:CR43821, KaiR1D, Aduk, Cftr, lncRNA:CR46006, Pli, cnn, cindr, Upf1, ab, FBgn0031629, jbug, cyr, Hsc70-3, ph-d, Octbeta3R, ttv, CG8750,
Rad23, CG12159, ATP8A, CG1578, sut1, CG33770, Rcd2, Nmda1, CG10877, Wdr62, CG6294, tefu, CG17490, Prp3, E(spl)malpha-BFM, Trp1, Fdh, CG11537, tRNA:Ala-TGC-1-1, lncRNA:CR42736, comm, CG10764, mir-2493, snoRNA:Psi28S-2566, cry,
PGAP3, sff, CG31522, RpL29, Vps24, snoRNA:Psi18S-1295, CNBP, lncRNA:CR45998, CG10910, CG14567, IFT57, hdly, Rpt6, FBgn0050456, lncRNA:CR45975, Cdk7, wake, Nt5c, CG43192, mir-375, asRNA:CR44866, Khc-73, Fhos, chas, barc,
FASN1, Tpr2, Chro, CG3061, CG6325, tws, CG10353, Sk1, beat-Ia, lncRNA:CR46249, Hgsnat, lncRNA:CR43904, CG13876, Mitofilin, Ykt6, lncRNA:CR45514, CG31191, ATPsynC, Vps60, Dp1, asRNA:CR45268, asRNA:CR45142, asRNA:CR43898, Naam, nopo,
Cul4, FBgn0259680, Toll-7, trol, lncRNA:CR43431, Gdi, ND-B14.5B, Pp1-87B, Elovl7, Or88a, lncRNA:CR44300, kermit, FBgn0033465, unc-5, Pgant1, Wnt2, wmd, CG32647, by, heph, lncRNA:CR44905, RpL35, Vm26Ac, mtgo, Ilp6,
snoRNA:Me28S-U2134b, SMSr, asRNA:CR44982, Ir52a, stac, lncRNA:CR44904, Map60, asRNA:CR45620, Rab23, lncRNA:CR45432, ato, CG1607, Jasper, CG14840, unc-4, CG12379, Brca2, Dcps, lectin-28C, yuri, Vmat, CG3823, c12.2, lncRNA:CR45593, CG2225,
U2A, Tim8, CG32176, CG1910, Gr32a, Cpr76Bc, car, Aplip1, lncRNA:CR43459, CG7378, CG3732, GlyRS, Lrrk, cbt, tgy, Cyp18a1, sowah, Hex-A, Cpr, CG17292, asRNA:CR46055, lncRNA:CR46008, Itgbn, CG34203, Rbm13,
CG11655, Mrm2, Naxe, CG13675, Dhc64C, CG34330, Polr2A, Amnionless, tsl, CG1105, lncRNA:CR44549, CG18747, Tfb1, Pde8, Nop56, da, Scsalpha2, lncRNA:CR15061, mab-21, CG32301, CG4186, lncRNA:CR45480, sta, Rilpl, lncRNA:CR43952,
DIP2, CG8788, Syp, asRNA:CR43425, mir-4978, CG6592, Phae2, chn, wdb, Cdc37, TTLL5, CG11885, robo1, LManII, Fbp2, Vta1, Cdc45, CG5835, CG15628, CG11593, Smg5, Brd8, CG3764, lncRNA:CR42491, ush,
Poxn, rux, rau, dlt, Gp150, CG43074, CG3358, CG4565, Pgant9, CG46304, Spn77Ba, Pk34A, Teh3, Ir60b, superdeath, CG30046, Dip-B, lncRNA:CR42549, gt, EndoA, RASSF8, Nup62, lncRNA:CR43857, lawc, comm2,
CG43137, CG31176, CG14852, CG13315, betaTub97EF, Atx2, miple1, CG5687, raw, Oscillin, lncRNA:CR45109, Gyc76C, Cnx14D, CG44286, SCCRO3, CG42268, Tmem131, CG12811, CG4440, asRNA:CR43723, Pvf2, rib, Nop60B, TMEM216, CG11686,
nxf2, lncRNA:CR45358, CG10347, lncRNA:CR44042, dpr16, Cpes, btd, CG13375, CG5381, CG13168, mir-3642, HERC2, lncRNA:CR45595, smp-30, CG32971, CG13751, CG3626, Osi14, mats, Ids, CG13631, Plc21C, lncRNA:CR43639, cg, GABA-B-R3,
oaf, CG14990, CG11275, Targ1, CG7920, Diap2, lncRNA:CR43887, stc, CG12986, CG13116, CG14710, asRNA:CR43257, CG12974, beat-IIb, gogo, Syt4, Hsp22, sgll, Dysb, GATAd, FBgn0027341, CG2930, tank, lncRNA:CR43859, Targ2,
CG46306, eIF6, TAF1B, grsm, Sdc, RhoGAP71E, bdg, Tim17a2, CG10486, gammaTub23C, Arf1, CG6788, snoRNA:Psi18S-1275, Idh3b, CG9782, Cnep1r1, Fbxl7, Pvr, Rab14, drpr, CG12698, lncRNA:CR43717, CG7408, Cht6, RpL17,
RpL31, CG32982, hts, sip3, Arf6, CG46309, Prdm13, CG10383, rdgC, CG4502, Acn, Lgr1, row, Dscam2, CG8405, CG9044, lncRNA:CR44750, BORCS7, CG3534, fz, Ptpmeg2, CG7458, CG18528, Cdc7, CG32204,
mRpL41, CG7579, CG17075, Usp7, Sas10, MsR2, CG32085, lncRNA:CR45643, CanB, CG31710, CG34308, caps, UGP, Nha2, Psc, MED25, lncRNA:CR44463, lncRNA:CR44993, Gal, Fuca, sd, ftz-f1, CG3618, Rgk2, CG30419,
CG7115, HUWE1, lncRNA:CR44918, CG9932, rut, GlnRS, Cyp6a13, CG30050, olf413, lncRNA:CR43970, Cad86C, Patronin, eIF3b, alpha-Spec, sina, nanos, bsd, lncRNA:CR45311, CG16854, lncRNA:CR32658, Usp5, Mst84Db, CG6739, CR15345, CG2691,
GstE5, Ac13E, clu, CG6094, CG43394, igl, lncRNA:CR43817, CG13004, lncRNA:CR45665, FBgn0082953, mir-2489, CG11069, pkaap, RpL36, SsRbeta, lncRNA:CR44371, mir-4981, snoRNA:Psi18S-525c, lncRNA:CR45557, Prps, CG42258, tRNA:Ala-CGC-1-3, Lapsyn, CG13124, CG12105,
Mad, DIP-alpha, insv, FBgn0083984, CG6055, lncRNA:CR43418, futsch, svp, SH3PX1, snoRNA:Me28S-A1322, CG33510, DCP2, dysc, Mi-2, CG11313, SdhC, Jhbp6, CG6356, ATPsyngamma, CG15879, lncRNA:CR45810, asRNA:CR43833, CG12496, PGRP-SA, Prosalpha5,
Acp33A, Ac78C, lncRNA:CR44933, corn, Cyp12a5, AQP, agt, lncRNA:CR45681, Ing5, tRNA:Thr-TGT-2-4, tRNA:Ser-CGA-1-1, usp, eIF1, Z600, Hsp60A, Muted, DopEcR, Nepl8, CG15152, DIP-theta, lncRNA:CR44024, CG15784, CG31041, CG3803, CG13148,
Cad87A, Tm1, Gnmt, CG7970, CG34007, Adgf-A, lncRNA:CR44754, CG11263, scra, asRNA:CR44351, Imp, CG6005, CG7889, CG8738, yellow-b, CG32772, Elba2, CG11398, CG6282, CG42531, xit, JhI-21, HLH54F, His3:CG33866, CG5377,
ReepB, Prosalpha7, tRNA:Lys-TTT-2-1, CG4607, mTerf3, mir-954, CG14232, frj, lncRNA:CR45724, Teh1, Tnpo, lncRNA:CR45573, ft, lncRNA:CR44103, CG13293, drongo, Hsp70Aa, Setd3, Cyp4aa1, CG30398, CG8001, Golgin97, Fili, Pka-C3, side-VIII,
CG11737, Hml, brk, smg, M7BP, PIG-Wb, CG15601, upd1, side-III, asRNA:CR43160, qkr58E-2, asRNA:CR46082, lncRNA:CR46015, CG14830, Slob, Nrx-1, Coq7, Nnf1a, asRNA:CR43467, tRNA:Gln-TTG-2-1, CG32720, knon, CG33228, Dic61B, CG8093,
Dph4, CG11147, CG7943, spir, Rrp42, tRNA:Asn-GTT-1-10, laza, CG3746, Task6, Vha36-2, grn, CG3556, Pus1, CG1648, CG8478, Sesn, Rgl, CG9837, CG11882, CG18249, Sclp, CG15365, Vinc, snoRNA:Dek-a, CG7530,
Mtl, asf1, Drat, lncRNA:CR45361, CG3552, THADA, Dok, Tomosyn, RhoGAP93B, CG31559, Buffy, CR46027, vari, CG1636, CG12836, CG4151, PolD1, FBgn0021818, lncRNA:CR45530, snoRNA:Or-CD11b, sob, GstE12, Hydr1, Taz, Tsf3,
CG30183, snoRNA:Psi28S-2442a, CG12896, CG6638, AlaRS-m, eIF4H1, FBgn0266451, CG6912, lncRNA:CR45591, Ets21C, CG18809, lncRNA:CR43654, lncRNA:CR44889, Acadvl, Agpat4, CG1998, CG8419, ubl, Pep, Vap33, snoRNA:Psi28S-3327a, frc, CG5953, Aldh7A1, CG6118,
CG17124, CrebB, Paics, CG3529, Nle, IFT43, CG15390, hyd, Spg7, CG15414, Nhe2, Ttc7, CG11286, Gyf, CG31926, CG4768, Sur-8, Aptx, psidin, sni, Cadps, Lint-O, CG8401, CG18011, spidey,
CG5849, Eglp4, lectin-22C, tud, lncRNA:CR43496, drm, Spn42Db, Alp1, scaf, hng2, Sfxn1-3, CG10126, CG5823, cu, toc, dmrt99B, CG14913, lncRNA:CR46214, CG17760, Set, CG10444, cher, CG13113, Cyp9b2, Gapvd1,
Fkbp12, CG5455, wde, Cdc27, Nckx30C, DnaJ-1, CG1896, beat-IV, lncRNA:CR32582, mars, CG5180, CG33725, CG4630, CG9503, asRNA:CR45185, Paip2, Parg, CG31955, mir-986, Tsp74F, retm, dlg1, lncRNA:CR45517, CG15533, CG1824,
mir-8, CG32679, SecS, spz4, 14-3-3zeta, FBgn0019643, CG12849, Sgf29, Amph, lncRNA:CR44728, FBgn0266446, CG15096, CG31675, Sc2, lncRNA:CR46032, CG9030, Wnt10, CG14535, p130CAS, CG17544, CG9281, asRNA:CR44962, Prestin, CPT2, Cyp305a1,
CG18132, lncRNA:CR43751, CG31223, inv, CG8301, NLaz, Elp4, fs(2)ltoPP43, CG6299, lncRNA:CR44440, RN-tre, numb, lncRNA:CR44539, Cad99C, Gorab, lncRNA:CR44718, NKCC, Tom70, CenG1A, lncRNA:CR44651, HGTX, CG15249, mthl9, sha, CG43694,
CG12581, CG42806, snRNA:U4:39B, Nost, lncRNA:CR44034, Ziz, Ank2, CG10433, lncRNA:CR43174, obst-B, Cyp9c1, pit, Nprl3, Argk1, Dr, CG45218, Rh7, Vajk3, l(3)76BDm, CG3097, lncRNA:CR43918, CG14937, ko, nrv2, CG8112,
Cyp6d4, spz6, CG3880, sstn, Cds, CanB2, CG15803, ArgRS, tzn, Caper, DCTN1-p150, lncRNA:CR45310, alpha-Est1, CG43210, okr, Hrs, CG43386, mir-2490, kmr, CG16986, CG31516, blot, asRNA:CR45891, Hph, CG34300,
Adk2, TwdlE, noc, l(3)07882, CG14968, Pop4, CG9008, CG31886, CG43127, CG42694, shn, CG34370, kek4, asRNA:CR44367, CG2924, CG7102, CG3277, hlk, CG14259, Tm2, spoon, mRpL46, CG31808, CG13430, CG7368,
Miga, Traf4, Acox3, Deaf1, CG6479, l(2)dtl, Ndg, CG10098, dgrn, lncRNA:CR45543, Trxr1, lncRNA:CR46216, Neb-cGP, CG9705, lncRNA:Hsromega, dap, tRNA:Ile-TAT-1-2, lncRNA:CR44222, bun, l(2)k01209, Tsp42Ej, Nup154, lncRNA:CR44885, CG30273, UQCR-14,
HIP, CG8353, CG16756, CG3609, eas, Iris, tRNA:Ser-AGA-2-4, CG7656, Cyp4d20, Stacl, Dro, vvl, lncRNA:roX1, Lamp1, Gpat4, CG31075, CG18428, lncRNA:CR45372, CG11790, RpS13, CG8303, mir-3643, beat-IIIb, mir-ban, CG4461,
Rdh, TrpRS, pico, Tao, Mlc-c, Tailor, rt, vlc, CG8155, ZnT63C, CG5674, Rph, CG9626, peg, Hsp70Bb, lin, CG14995, Sema2b, RpL32, l(2)k09848, snoRNA:Psi18S-176, lncRNA:CR45602, Gbp2, lncRNA:CR43967, CG42512,
slmb, eve, Mvl, Mcad, Ubx, CG42700, mask, tRNA:Leu-TAG-1-2, melt, CG31807, Gfrl, Uev1A, CG10738, Hug, soti, snoRNA:Psi18S-525a, nrv1, CG14185, nsr, 5-HT1A, CG1695, CycG, NKAIN, REPTOR, Sur,
Rcc1, CR43727, ohgt, CG10171, ND-B14.5A, MnM, CG11498, Tmtc2, asRNA:CR44093, Pdk, lncRNA:CR45333, COX7AL2, mir-14, Ir47a, RpL23A, asRNA:CR45024, hry, Ctl2, mael, asRNA:CR45865, Pym, amx, lncRNA:CR44056, Pde1c, CG10646,
asRNA:CR43426, CG12075, bib, IntS4, wun, asRNA:CR45008, Ccdc85, CG10026, CG13334, asRNA:CR45908, lute, CG17574, tRNA:Met-CAT-2-1, lncRNA:CR44621, CG10864, AsnS, lncRNA:CR44317, lncRNA:CR45678, Asator, Dll, lncRNA:CR45054, CG13643, FBgn0259700, mfr, CG32264,
ATbp, CG11241, lin-28, tRNA:Lys-CTT-1-1, asRNA:CR43971, Sap130, CG32086, Dop1R1, insb, CG7884, Cpr72Ea, atilla, lncRNA:CR43148, CG31798, CG17681, CG1360, CG17163, B4, grk, CG9095, Mgat1, CG3726, Droj2, mei-W68, CG42535,
Drep1, CG3961, Vha13, CG31287, asRNA:CR44340, Mcm7, Pi3K21B, lncRNA:CR45166, eEF2, mRpS17, CG32191, CG12895, CG5828, CG17786, btl, hbn, Kr, CG34446, CG31523, snoRNA:Me28S-G980, CG45049, Fur1, ana3, ND-B17.2, pip,
CG42340, EMC2B, ptc, CG4020, AkhR, Mvk, red, mdu, kz, Prosalpha3, CG13995, CG6465, Pbp49, Sp7, Plp, Cnx99A, ND-B15, asRNA:CR46140, CG30022, CG44088, CG9806, lncRNA:CR45147, CG6225, CG14609, CIAPIN1,
Ufc1, RhoGAP100F, AANATL2, Act57B, Idgf4, CG8854, CG32813, Shal, CG7600, Flo1, MsR1, abd-A, Cda4, CG14857, beat-IIIc, FBgn0028336, gukh, MTPAP, bgm, CG6293, B-H1, Noc2, asRNA:CR44653, Unc-115a, CG10055,
MAPk-Ak2, FBgn0086082, CG32267, kek1, CG17047, lncRNA:CR44218, Pif1B, asRNA:CR44095, CG46280, Hakai, Vha68-2, bs, Osi6, Alk, CG4374, Cpr49Ac, CG4860, mir-2b-2, CG30159, cnc, timeout, CG33783, CG5973, L2HGDH, Rrp45,
Atet, htl, Pcyt1, nAChRalpha3, Ubqn, insc, tRNA:Gly-GCC-1-13, lncRNA:CR44526, l(1)G0289, arx, asRNA:CR46263, lncRNA:CR45589, Mco1, CG15312, fzr, GstE10, CG4822, koi, Cpr78Cc, mRpL2, asRNA:CR43629, CG3655, CG44001, CG7220, Galphaf,
CG11444, vih, CG31928, Lim3, Dgp-1, tRNA:Gln-CTG-2-5, snRNP-U1-C, Set8, DnaJ-H, CG8100, lncRNA:CR44543, Mmp2, Sap47, lncRNA:CR45910, GstT4, UQCR-Q, Pten, CG5913, mRpS26, tkv, SKIP, CCHa2, sra, SLC22A, CG10731,
CG9399, Pde9, beat-IIIa, CG31089, CG4438, side-IV, CG11180, Tsp42Ei, CG5214, lncRNA:CR44715, CG10508, lncRNA:CR45363, tty, CG11504, CG6023, CG6153, RpS11, CG10435, mir-4980, PolE1, slpr, shi, CG13640, Pnn, Flad1,
CG4017, CG33111, tea, lncRNA:CR34047, Sfp26Ad, amd, ash1, CG2218, snoRNA:Me28S-U3344a, gdrd, CG10543, lncRNA:CR45178, CG8635, Ptpmeg, Sox21b, CG8323, Diedel, tapas, bbc, CG43736, lncRNA:CR43943, CG12355, olf186-M, sky, CG9269,
side-VI, lncRNA:CR45438, CG10600, CG7457, Eip74EF, CG6726, lncRNA:CR46226, Pif1, CG7382, Gclm, lncRNA:CR44714, lbl, RpL3, COX5A, RpS15Ab, Ripalpha, Sardh, CG30461, CSN6, CG13501, nub, CG3119, CG15673, esn, ctrip,
CG10324, CG17110, CG12713, pyx, Nadk1a, mei-S332, asRNA:CR44892, CG10973, Uck, Hel89B, GstZ2, tey, PpV, CG43844, CG6891, Spt20, CG15025, sktl, nAChRalpha6, Actn, Doc2, CG31140, Vsx2, CG14085, ATPsynbeta
